Organism: Homo sapiens
Source: Gene Ontology annotations
Aspect: molecular function
Evidence codes: IBA biological aspect of ancestor; IDA direct assay; IEA electronic annotation; IGI genetic interaction; ISS sequence or structural similarity; TAS traceable author statement

Genes annotated directly (10):
- RHAG (Rh associated glycoprotein): enables, IGI with UniProtKB:P40260 PMID:11062476; IDA PMID:15856280; IDA PMID:15929723; IDA PMID:16866382; 7 more
- AQP6 (aquaporin 6): enables, ISS
- RHBG (Rh family B glycoprotein): enables, IDA PMID:15929723; IDA PMID:18032481; IDA PMID:18635543; IDA PMID:24077989; 4 more
- RHCG (Rh family C glycoprotein): enables, IGI with UniProtKB:P40260 PMID:11062476; IDA PMID:14761968; IDA PMID:15929723; IDA PMID:16580862; 5 more
- AQP8 (aquaporin 8): enables, ISS
- SLC12A5 (solute carrier family 12 member 5): enables, IEA
- RHCE (Rh blood group CcEe antigens): enables, IEA; IBA
- SLC12A2 (solute carrier family 12 member 2): enables, IDA PMID:12946942; IDA PMID:18032481
- AQP1 (aquaporin 1 (Colton blood group)): enables, IDA PMID:19273840; IBA
- RHD (Rh blood group D antigen): enables, IEA; IBA

GO term: ammonium channel activity
Enables the energy-independent facilitated diffusion of ammonium through a transmembrane aqueous pore or channel.
Identifier: GO:0008519
Parent terms: is a channel activity
